Organism: Xenopus tropicalis
Source: Alliance of Genome Resources disease annotations
Evidence codes: IEA electronic annotation

Associated genes (1):
- gch1 (GTP cyclohydrolase 1): implicated via orthology, IEA based on GCH1 (Hsa), Gch1 (Mmu)

Disease: BH4-deficient hyperphenylalaninemia B
A tetrahydrobiopterin (BH4)-deficient hyperphenylalaninemia that is characterized by hyperphenylalaninemia, depletion of the neurotransmitters dopamine and serotonin, and progressive cognitive and motor deficits that has material basis in homozygous or compound heterozygous mutation in the GCH1 gene on chromosome 14q22.2.
Identifier: DOID:0112225
Synonyms: GTP cyclohydrolase 1 deficiency; GTP Cyclohydrolase I Deficiency; GTP CYCLOHYDROLASE I DEFICIENCY WITH HYPERPHENYLALANINEMIA; HPABH4B; tetrahydrobiopterin-deficient hyperphenylalaninemia B; tetrahydrobiopterin-deficient hyperphenylalaninemia due to GTP cyclohydrolase I deficiency
Parent terms: is a autosomal recessive disease; is a tetrahydrobiopterin (BH4)-deficient hyperphenylalaninemia; is a phenylketonuria
